DG(18:4(6Z,9Z,12Z,15Z)/20:2(11Z,14Z)/0:0)
Homo sapiens, Harmonizome dataset HMDB Metabolites of Enzymes

Link: http://www.hmdb.ca/metabolites/HMDB07341
Set type: metabolite
Association: protein-metabolite associations by manual literature curation
Measurement: association by literature curation

Genes (120):
- ARAF (A-Raf proto-oncogene, serine/threonine kinase)
- SGMS2 (sphingomyelin synthase 2)
- VAV1 (vav guanine nucleotide exchange factor 1)
- DGKE (diacylglycerol kinase epsilon)
- ROCK2 (Rho associated coiled-coil containing protein kinase 2)
- PLCB3 (phospholipase C beta 3)
- RAF1 (Raf-1 proto-oncogene, serine/threonine kinase)
- PNLIPRP1 (pancreatic lipase related protein 1)
- KSR2 (kinase suppressor of ras 2)
- AKAP13 (A-kinase anchoring protein 13)
- ARHGAP29 (Rho GTPase activating protein 29)
- DGKB (diacylglycerol kinase beta)
- DGKD (diacylglycerol kinase delta)
- PRKCI (protein kinase C iota)
- CIT (citron rho-interacting serine/threonine kinase)
- PNLIP (pancreatic lipase)
- RASSF1 (Ras association domain family member 1)
- CDC42BPB (CDC42 binding protein kinase beta)
- PRKCH (protein kinase C eta)
- PCYT1A (phosphate cytidylyltransferase 1A, choline)
- DGKK (diacylglycerol kinase kappa)
- BRAF (B-Raf proto-oncogene, serine/threonine kinase)
- AWAT1 (acyl-CoA wax alcohol acyltransferase 1)
- PLCD1 (phospholipase C delta 1)
- DGKZ (diacylglycerol kinase zeta)
- PLEKHM1 (pleckstrin homology and RUN domain containing M1)
- STAC3 (SH3 and cysteine rich domain 3)
- CEL (carboxyl ester lipase)
- CDIPT (CDP-diacylglycerol--inositol 3-phosphatidyltransferase)
- SGMS1 (sphingomyelin synthase 1)
- CDC42BPG (CDC42 binding protein kinase gamma)
- PRKD1 (protein kinase D1)
- PRKCE (protein kinase C epsilon)
- ROCK1 (Rho associated coiled-coil containing protein kinase 1)
- PRKCG (protein kinase C gamma)
- RACGAP1 (Rac GTPase activating protein 1)
- DGKI (diacylglycerol kinase iota)
- PLCB2 (phospholipase C beta 2)
- CDC42BPA (CDC42 binding protein kinase alpha)
- PLCG2 (phospholipase C gamma 2)
- CHPT1 (choline phosphotransferase 1)
- DAGLA (diacylglycerol lipase alpha)
- PLCB1 (phospholipase C beta 1)
- AGK (acylglycerol kinase)
- PLCD3 (phospholipase C delta 3)
- RASGRP3 (RAS guanyl releasing protein 3)
- ARHGEF28 (Rho guanine nucleotide exchange factor 28)
- LPL (lipoprotein lipase)
- TRPC7 (transient receptor potential cation channel subfamily C member 7)
- ARHGEF2 (Rho/Rac guanine nucleotide exchange factor 2)
- PRKCA (protein kinase C alpha)
- PLCB4 (phospholipase C beta 4)
- GMIP (GEM interacting protein)
- RASGRP4 (RAS guanyl releasing protein 4)
- PLCE1 (phospholipase C epsilon 1)
- DGAT2L6 (diacylglycerol O-acyltransferase 2 like 6)
- PDZD8 (PDZ domain containing 8)
- PLPP2 (phospholipid phosphatase 2)
- CHN2 (chimerin 2)
- UNC13A (unc-13 homolog A)
- MOGAT1 (monoacylglycerol O-acyltransferase 1)
- PLPP3 (phospholipid phosphatase 3)
- PRKCQ (protein kinase C theta)
- PNPLA2 (patatin like domain 2, triacylglycerol lipase)
- PLCD4 (phospholipase C delta 4)
- PGS1 (phosphatidylglycerophosphate synthase 1)
- PRKCZ (protein kinase C zeta)
- PLEKHM3 (pleckstrin homology domain containing M3)
- ARHGAP45 (Rho GTPase activating protein 45)
- DGAT1 (diacylglycerol O-acyltransferase 1)
- TRPC3 (transient receptor potential cation channel subfamily C member 3)
- MYO9A (myosin IXA)
- CDS2 (CDP-diacylglycerol synthase 2)
- MOGAT3 (monoacylglycerol O-acyltransferase 3)
- TRPC6 (transient receptor potential cation channel subfamily C member 6)
- GAL3ST1 (galactose-3-O-sulfotransferase 1)
- DAGLB (diacylglycerol lipase beta)
- UNC13C (unc-13 homolog C)
- UNC13B (unc-13 homolog B)
- AWAT2 (acyl-CoA wax alcohol acyltransferase 2)
- PLCH1 (phospholipase C eta 1)
- DGKG (diacylglycerol kinase gamma)
- RASGRP1 (RAS guanyl releasing protein 1)
- SNTG1 (syntrophin gamma 1)
- DGAT2 (diacylglycerol O-acyltransferase 2)
- LIPG (lipase G, endothelial type)
- DGKQ (diacylglycerol kinase theta)
- PLCH2 (phospholipase C eta 2)
- LIPF (lipase F, gastric type)
- PNLIPRP3 (pancreatic lipase related protein 3)
- RASSF5 (Ras association domain family member 5)
- TNS2 (tensin 2)
- VAV3 (vav guanine nucleotide exchange factor 3)
- PITPNM1 (phosphatidylinositol transfer protein membrane associated 1)
- PNLIPRP2 (pancreatic lipase related protein 2 (gene/pseudogene))
- KSR1 (kinase suppressor of ras 1)
- PLEKHM1P1 (pleckstrin homology and RUN domain containing M1 pseudogene 1)
- DEF8 (differentially expressed in FDCP 8 homolog)
- DGKA (diacylglycerol kinase alpha)
- LIPE (lipase E, hormone sensitive type)
- MOGAT2 (monoacylglycerol O-acyltransferase 2)
- PLPP1 (phospholipid phosphatase 1)
- CDS1 (CDP-diacylglycerol synthase 1)
- STAC (SH3 and cysteine rich domain)
- PLCG1 (phospholipase C gamma 1)
- PNPLA4 (patatin like domain 4, phospholipase and triacylglycerol lipase)
- PRKCB (protein kinase C beta)
- DGKH (diacylglycerol kinase eta)
- STAC2 (SH3 and cysteine rich domain 2)
- PRKD2 (protein kinase D2)
- VAV2 (vav guanine nucleotide exchange factor 2)
- RASGRP2 (RAS guanyl releasing protein 2)
- PRKD3 (protein kinase D3)
- CHN1 (chimerin 1)
- PNPLA3 (patatin like domain 3, 1-acylglycerol-3-phosphate O-acyltransferase)
- MYO9B (myosin IXB)
- PLCZ1 (phospholipase C zeta 1)
- RAPGEF2 (Rap guanine nucleotide exchange factor 2)
- PRKCD (protein kinase C delta)
- LIPC (lipase C, hepatic type)
